Organism: Saccharomyces cerevisiae S288C
Source: Gene Ontology annotations
Aspect: biological process
Evidence codes: IMP mutant phenotype

Genes annotated directly (1):
- MAD3 (Mad3p): involved in, IMP PMID:15951820

GO term: distributive segregation
The cell cycle process in which genetic material, in the form of chromosomes, is organized and then physically separated and apportioned to two or more sets during a normally chiasmate meiosis under the condition that chiasma have not occurred between a particular pair of homologs. Distributive segregation is a backup mechanism to ensure the segregation of homologs that have failed to cross over - either as a consequence of mutation or not, as, for example, the 4th chromosome of Drosophila melanogaster (which never exchanges, presumably due to its small size) - but nevertheless segregate normally.
Identifier: GO:0032837
Parent terms: is a meiotic chromosome segregation
